Organism: Homo sapiens
Source: miEAA, NPInter mature

microRNAs (7):
- hsa-miR-1197
- hsa-miR-324-3p
- hsa-miR-34a-3p
- hsa-miR-34c-5p
- hsa-miR-449a
- hsa-miR-449b-3p
- hsa-miR-615-3p

microRNA set: RAD51D
